# regulation of blood vessel size

Organism: Homo sapiens
Source: miEAA, miRPathDB GO Biological process mature

microRNAs (14):
hsa-miR-135a-5p, hsa-miR-199a-5p, hsa-miR-125b-1-3p, hsa-miR-126-3p, hsa-miR-133a-5p, hsa-miR-138-5p, hsa-miR-200a-5p, hsa-miR-144-5p, hsa-miR-200b-5p, hsa-miR-29b-3p, hsa-miR-133b, hsa-miR-146a-5p, hsa-miR-490-5p, hsa-miR-219a-5p
